Organism: Homo sapiens
Source: ChEA3 tissue library, adipose
Content: genes co-expressed with the factor in samples of this tissue

Co-expressed genes (300):
DLX1, PCDHA2, MAB21L2, RBM46, CNTN5, PCDHB2, MSX2, ZSCAN1, PCDHA12, NLRP2, SULT1E1, COL4A5, PI15, LINC03040, DLX2, PEBP4, AMH, PCDHGB6, PLCH1, MEF2B, C4B, WLS, IGFBP2, SLC2A12, S100A5,
TGFB2, CCDC190, FRZB, EDNRA, MAGED2, TRIM9, CMBL, CYP21A1P, PCDHGB1, COL11A1, OGDHL, KCNK12, PRSS35, MOGAT2, ECEL1P2, CDHR1, PAPLN, KLF5, COL27A1, P3H2, ENDOD1, KIAA1755, TRIM67, PKIB, NXPH4,
ICAM5, TUBB2B, GPR62, B4GALNT4, ARHGAP23, FABP3, FRMD7, ABCG1, SIX1, DKK3, AP000344.4, C4A, MMP23A, NID2, PPIF, PIGQP1, IDH2, C19orf81, BMP1, LRIT2, SREBF2, ARMC12, GEMIN8P4, COL21A1, CALY,
TP53INP2, CTXN1, FZD2, KLRG2, CD82, IGF2, ERG28, SLC4A11, OBSCN-AS1, FHL2, RP11-359E7.3, GPR37, SULT4A1, RGS9BP, AC016629.7, SLC20A2, WFIKKN2, BUD13P1, NKAIN4, CLPTM1, FLRT3, RP13-395E19.2, LCNL1, IGF2BP1, NEUROG3,
MAB21L1, EPHA7, PIK3R2, SLC4A2, RP1-34B20.4, PCDHA11, F2RL2, ATP6AP1, EXTL3, MAGED1, GABRR2, SLC2A5, COL9A3, GAL3ST3, TTYH3, FIBIN, CASQ2, CACNA2D4, CACNA1H, PSD2, TRIM62, NDST4, DAG1, AC234582.1, CHPF,
PFN2, SHROOM2, PLXNB2, RTL8B, APLP1, PLEKHH1, DKK2, POU3F1, MAGED4, IGSF9B, JPH3, SQLE, XXBAC-BPG248L24.12, DHCR24, SC5D, SALL1, NR2F2, CH507-236L23.2, CH507-338C24.2, CHST2, APOE, AC020915.2, GSDMC, PRR18, LLGL1,
MATN3, ACTN1, MID1IP1, OBSL1, RP13-608F4.5, EDN2, FBXO16, RAD51AP2, SCG2, BPI, HMGA1P3, RPS15AP36, KLHL38, IVD, MAGED4B, FADS2, CLCN4, PPARGC1A, TTC29, CASKIN1, SERINC2, MAGEL2, RP11-712B9.5, ELAVL2, FDPS,
MATCAP2, TMEM198, UCP1, SLC22A17, RARB, CTD-2008P7.6, AMN, CENPVL3, TTC23L, NSMF, CCND3, SLC44A5, G6PD, GNAS, GDF5, SLC1A5, ENTPD2, PLA2R1, PRRT4, ACHE, CCDC160, EMC10, RP11-554D14.2, AC255093.1, QPRT,
PRUNE2, PAK5, CPA4, PRDM11, ERBB2, GLIS1, TES, PTGDS, DHCR7, NKX2-6, FBXL16, FMO6P, PACSIN3, FOXD4L1, MMP23B, SPATA45, OCA2, SLC22A1, CLDN15, ACTG2, INHA, C1orf198, RP11-434D2.9, FDFT1, UBFD1,
CACNA1I, AC018755.16, AACS, PIGT, SMO, LIN28B, NPW, SLC39A7, PCDH10, SLITRK6, EFNA2, SNRPN, PPM1H, PIANP, DNAH8, SOX9, SMARCA1, RP11-1166P10.1, CRACD, MAGEB2, B4GAT1, CTD-2554C21.1, DYRK1B, ADAMTS13, ADAM23,
SLC33A2, HMGN1P3, RP11-501C14.7, NOXO1, ITGA3, ATG9B, CDO1, MMUT, SHISA4, MST1P2, MPRIPP1, PNPLA3, CLCN1, EDIL3, MTSS2, NAT14, RP4-730K3.3, SOX12, CFAP119, PSKH1, HPCA, COL1A1, POMT2, GUCA1A, NR2F1,
LAPTM4B, FABP7, MMP11, FAM171A2, IFNWP2, B3GALT2, THSD4, SLC9A3, PLTP, H2BC12, CCDC8, MEX3A, MPZL1, RP11-927P21.9, CRH, CDKN2A, GPC1, ALDH1L1, SLCO4C1, APMAP, HCN2, PCSK1N, TMEM229B, NCDN, FOXC2

Transcription factor: LHX8 (LIM homeobox 8)
